Variola virus IEV and EEV membrane glycoprotein (gene: A37R)
Homo sapiens, Enrichr library Virus-Host PPI P-HIPSTer 2020

Set type: human proteins that interact, or are predicted to interact, with a virus or viral protein
Resource: http://phipster.org/

Genes (131):
CLEC2B, PLA2R1, CLEC12A, HLA-A, MBL2, HLA-DRB3, KLRF1, PKD1L2, CLEC14A, KLRB1, STAT1, VCAM1, COLEC10, ASGR2, SFTPA1, CD1C, THBD, CLEC4A, CCL14, CLEC3B, KLRF2, CLEC4C, NCAN, CLEC5A, A8MT79,
KLRC1, DGCR2, CLEC4D, KLRC3, TNR, SELL, CD302, ULBP2, FCGRT, KLRC2, KLRK1, KLRG1, HSPA5, SFTPA2, CLEC4E, APP, CLEC2A, YWHAZ, HLA-DMA, HLA-DRB1, PABPC1, TAP2, CLEC12B, MR1, SFTPD,
CLEC6A, SRC, PKD1, SFN, PKD1L3, CLEC4G, CLEC2L, CD248, CD209, LILRB1, HLA-C, KLRG2, CLEC10A, CLEC3A, ITGA4, PSMD4, CSNK2A1, CLEC18A, REG1B, PRG3, ICOSLG, CLEC2D, BAG3, CLEC4F, HLA-E,
CLEC1A, TARS1, FCER2, ASGR1, ATM, HFE, CD1E, HLA-G, CD69, REG3G, CD207, ULBP1, CD93, HLA-B, BCAN, CCL15, CLEC17A, ITGA10, YWHAE, YWHAH, RAET1L, COLEC11, YWHAB, CLEC4M, CD72,
GRB2, OLR1, MRC1, YWHAQ, KLRD1, COLEC12, VCAN, YWHAG, TAPBPL, MRC2, CLEC7A, STAT3, LY75, HLA-F, B2M, CLEC9A, HLA-DRA, ENO1, CCL3L1, CLEC11A, HLA-DQA1, CLEC1B, PRG2, HLA-H, REG1A,
CLEC18C, REG3A, FN1, REG4, ACAN, CD8A
